Organism: Caenorhabditis elegans
Source: WormBase anatomy annotations

Genes expressed here (6):
- pig-1 (Maternal embryonic leucine zipper kinase): WBPaper00027680
- egl-46 (Transcription factor egl-46): WBPaper00004624
- toe-2 (Target of ERK kinase mpk-1): WBPaper00045422
- unc-40 (Netrin receptor unc-40): WBPaper00002571
- mig-2 (Ras-related C3 botulinum toxin substrate 1;Signal recognition particle protein): WBPaper00002878
- cam-1 (Tyrosine-protein kinase receptor cam-1): WBPaper00003653

Structure: QR.aa
post-embryonic cell of pedigree QR.aa
Identifier: WBbt:0007280
Parent terms: is a apoptotic cell; is a post-embryonic cell
